# hsa-miR-4484

Organism: Homo sapiens
Source: Harmonizome dataset TargetScan Predicted Conserved microRNA Targets
Set type: microRNA
Association: target gene-microRNA associations predicted using conserved miRNA seed sequences
Measurement: association by computational motif search

Genes (190):
SHC2, SACM1L, USP13, NACC1, PTCH2, PLEKHO2, TAF4, ADCYAP1, APP, FBXO34, HES1, EIF4E, SATB2, SENP5, ADCY3, DOC2A, USP37, PITPNM3, QKI, B4GALT1, C1orf198, ZNF395, SLC25A28, GORASP1, AXIN2,
THAP4, ZBTB44, IGF2R, SAP18, GOLGA3, DHX15, TMEM64, SMG7, MYLIP, EFNA2, METAP2, DIPK2A, RBFOX2, UBE2E3, SPTBN4, VAPA, CCDC88A, SLC7A14, ZSWIM6, IQCK, PTPN14, MPPED2, VCL, MEX3C, PARM1,
CS, KLHL15, IGLON5, TSHZ3, RAB43, ISY1-RAB43, BHLHE40, OSTM1, MRTFB, NETO1, BEAN1, MEX3B, SYNJ2BP, MCC, TMEM132D, ALX4, VAPB, RAB3B, EIF4B, PIK3C2A, NFYB, AHRR, RFC1, DACT1, TFEB,
ZMYND11, CNOT6, SLC12A5, FAM20C, CD2BP2, LHX6, INTS2, CCSAP, NRG1, GPD2, SOX8, MAPK4, SLC9A2, AGO3, SSX2IP, PDE2A, CERS2, TXLNG, KCNQ3, KPNB1, DDX3X, RAB11FIP1, CUL3, LAPTM4A, MSRB3,
TEAD1, GLUD1, SVIP, NRN1, FUNDC2, PARD3, PAPPA, GATAD2A, PCGF3, SRSF6, CREBL2, YME1L1, SOS1, PICK1, FBXO11, PIK3R1, NFIB, FOXP1, ERCC2, SELENOT, TSEN54, DAG1, SLC12A2, STK24, FXR2,
NIPA1, CELF6, CBL, NRP2, POLR2F, ADNP2, PLCB1, MYO1E, PAK5, ESYT1, BAZ2A, RBM14, CC2D1B, NAA50, AK3, MTUS2, SYNCRIP, PTBP2, BEND4, LIMS1, PPARGC1A, PRR14L, AGFG1, SNX18, PEG3,
MAFG, INSYN2A, NEDD4, RBM47, ITGA10, CDON, UBN1, FGFR3, SEPTIN11, OSBPL8, HES7, SNX30, CALU, SMARCA5, PDE5A, HNRNPA3, PPP1R16B, TNRC6B, LAMC1, MTDH, KPNA1, ATXN1L, ZBTB41, APBB2, KCNA1,
NFIA, MAP3K2, SLC5A3, ZNF697, ERBB4, TENM1, XYLT1, STRN, AMER1, SRGAP3, SMAD4, CLYBL, MXD1, CREB5, ZMAT3

Link: http://www.targetscan.org/cgi-bin/targetscan/vert_70/targetscan.cgi?mirg=hsa-miR-4484
